GO term: protein-glutamine glutaminase activity
Species: Homo sapiens
Database: Gene Ontology annotations
Description: Catalysis of the reaction: L-glutaminyl-[protein] + H2O = L-glutamyl-[protein] + NH4+.
Identifier: GO:0050568
Parent terms: is a hydrolase activity, acting on carbon-nitrogen (but not peptide) bonds, in linear amides; is a catalytic activity, acting on a protein
Aspect: molecular function
Evidence codes: IDA direct assay; IEA electronic annotation

Genes annotated directly (1):
- TGM2 (transglutaminase 2): enables, IDA PMID:20547769; IDA PMID:9623982; IEA
